GO term: cellular response to ionizing radiation
Species: Schizosaccharomyces pombe
Database: Gene Ontology annotations
Description: Any process that results in a change in state or activity of a cell (in terms of movement, secretion, enzyme production, gene expression, etc.) as a result of a ionizing radiation stimulus. Ionizing radiation is radiation with sufficient energy to remove electrons from atoms and may arise from spontaneous decay of unstable isotopes, resulting in alpha and beta particles and gamma rays. Ionizing radiation also includes X-rays.
Identifier: GO:0071479
Synonyms: cellular response to ionising radiation; cellular response to ionizing radiation stimulus
Parent terms: is a response to ionizing radiation; is a cellular response to radiation
Aspect: biological process
Evidence codes: IBA biological aspect of ancestor

Genes annotated directly (1):
- rad9 (checkpoint clamp complex protein Rad9): involved in, IBA
